Organism: Homo sapiens
Source: DrugCentral

Targets (36):
- ADRA1A (adrenoceptor alpha 1A): pIC50 7.9; gpcr
- ADRA1D (adrenoceptor alpha 1D): pKi 8.252; gpcr
- ADRA2A (adrenoceptor alpha 2A): pKi 6.879; gpcr
- ADRA2B (adrenoceptor alpha 2B): pIC50 8; gpcr
- ADRA2C (adrenoceptor alpha 2C): pKi 8.066; gpcr
- AOX1 (aldehyde oxidase 1): pIC50 6.585; enzyme
- CHRM1 (cholinergic receptor muscarinic 1): antagonist; pKi 7.83; gpcr
- CHRM2 (cholinergic receptor muscarinic 2): pKi 8.1; gpcr
- CHRM3 (cholinergic receptor muscarinic 3): pKi 7.89; gpcr
- CHRM4 (cholinergic receptor muscarinic 4): pKi 8.14; gpcr
- CHRM5 (cholinergic receptor muscarinic 5): pKi 7.8; gpcr
- DRD1 (dopamine receptor D1): pKi 7.051; gpcr
- DRD2 (dopamine receptor D2): pKi 6.708; gpcr
- DRD3 (dopamine receptor D3): pKi 6.686; gpcr
- DRD5 (dopamine receptor D5): pKi 6.77; gpcr
- HRH1 (histamine receptor H1): antagonist; pKi 9.3; gpcr
- HRH2 (histamine receptor H2): pIC50 6.8; gpcr
- HRH4 (histamine receptor H4): pKi 8.14; gpcr
- HTR1A (5-hydroxytryptamine receptor 1A): pKi 6.721; gpcr
- HTR2A (5-hydroxytryptamine receptor 2A): pKi 7.96; gpcr
- HTR2B (5-hydroxytryptamine receptor 2B): pKi 7.4; gpcr
- HTR2C (5-hydroxytryptamine receptor 2C): pKi 8.1; gpcr
- HTR6 (5-hydroxytryptamine receptor 6): pKi 7.05; gpcr
- HTR7 (5-hydroxytryptamine receptor 7): pKi 6.4; gpcr
- KCNH2 (potassium voltage-gated channel subfamily H member 2): pIC50 5; ion channel
- NTRK1 (neurotrophic receptor tyrosine kinase 1): pIC50 4.22; kinase
- RET (ret proto-oncogene): pIC50 6; kinase
- SCN2A (sodium voltage-gated channel alpha subunit 2): pIC50 5.51; ion channel
- SCN5A (sodium voltage-gated channel alpha subunit 5): pIC50 5.8; ion channel
- SCN9A (sodium voltage-gated channel alpha subunit 9): pIC50 6; ion channel
- SIGMAR1 (sigma receptor chaperone 1): pIC50 6.25; membrane receptor
- SLC22A1 (solute carrier family 22 member 1): pIC50 4.77; transporter
- SLC22A2 (solute carrier family 22 member 2): pIC50 4.854; transporter
- SLC6A2 (solute carrier family 6 member 2): inhibitor; mechanism of action; pKd 7.456; transporter
- SLC6A3 (solute carrier family 6 member 3): pKi 5.21; transporter
- SLC6A4 (solute carrier family 6 member 4): inhibitor; mechanism of action; pKd 8.367; transporter

Compound: amitriptyline
